beta-D-galactosyl-(1->3)-N-acetyl-beta-D-galactosaminide alpha-2,3- sialyltransferase activity
Rattus norvegicus, Gene Ontology annotations

Catalysis of the reaction: beta-D-galactosyl-(1->3)-N-acetyl-beta-D-galactosaminyl derivative + CMP-N-acetyl-beta-neuraminate = N-acetyl-alpha-neuraminyl-(2->3)-beta-D-galactosyl-(1->3)-N-acetyl-beta-D-galactosaminyl derivative + CMP + H+.

Identifier: GO:0047288
Synonyms: monosialoganglioside sialyltransferase
Parent terms: is a sialyltransferase activity
Aspect: molecular function
Evidence codes: IBA biological aspect of ancestor; IDA direct assay; IEA electronic annotation; ISO sequence orthology; ISS sequence or structural similarity

Genes annotated directly (3):
- St3gal1 (ST3 beta-galactoside alpha-2,3-sialyltransferase 1): enables, IEA
- St3gal2 (ST3 beta-galactoside alpha-2,3-sialyltransferase 2): enables, IEA; ISO
- St3gal4 (ST3 beta-galactoside alpha-2,3-sialyltransferase 4): enables, IDA PMID:2262006; IEA; ISS; IBA; 1 more
